Curated Gene Ontology annotations of one organism
Evidence codes: EXP inferred from experiment

rRNA N-glycosylase activity (molecular function, GO:0030598)
- Q7M1L7 (rRNA N-glycosylase): enables, EXP PMID:7737197

Organism: Saponaria ocymoides
